# TORC2 complex binding (GO:1904841)

Organism: Mus musculus
Source: miEAA, GO Annotations indirect mature

microRNAs (3):
mmu-miR-1192, mmu-miR-495-3p, mmu-miR-421-5p
